Organism: Homo sapiens
Source: Harmonizome dataset Klijn et al., Nat. Biotechnol., 2015 Cell Line Gene Mutation Profiles
Set type: cell line
Association: gene-cell line associations by mutation of gene in cell line
Measurement: single nucleotide polymorphism by microarray

Genes (163):
IRF3, FKBP9, REST, SLC41A1, ANKRD54, ARID2, BIRC6, NIPBL, PILRA, MYO9A, BRD7, TNRC18, GPAT2, YAP1, PER3, HNRNPUL2, ABCC5, ACOXL, GFM2, AP1B1, LMO4, C2orf69, PCSK1, PLAUR, PSME4,
DDHD1, TNKS2, PATJ, PDXP, CC2D1A, PLEKHG4B, CIP2A, RASA1, PLEKHH3, DLG1, CDK3, CFAP20DC, RRP8, AJUBA, LRWD1, TAX1BP1, MTA2, GPRIN2, KRABD5, SPMIP4, UGGT2, CNOT12, TBCE, MICAL2, SH3TC1,
TOP6BL, DNER, ITPKB, CHD8, RBM34, LRCH4, PDZD8, MYH14, KRT4, CLTCL1, GPR75-ASB3, GZF1, SPG7, TIMM44, ZMIZ1, KRT79, DPP9, PIEZO1, FBXO11, FGD6, IQCK, APP, ZNF470, FAM167A, MCM3AP,
ADAM12, TDRD3, SLC41A2, CDR2, RICTOR, FAM110C, NEDD8, BCCIP, RREB1, PLXND1, FBRSL1, METTL25B, MYLK, ABCA1, ZNF564, MUC16, TBX18, ARHGAP32, IRF6, TP53, ARID4B, ZGRF1, GSN, ACAD8, EHHADH,
ALPG, SMARCA4, TMEM192, CAMK2D, STAT2, ALDH1L2, ADCY3, CREBBP, TMEM184C, SLC25A42, CPOX, TRMT2A, GSKIP, MPL, EPRS1, RNF224, DST, CTR9, MICAL3, SAR1A, RFC4, DNAJC13, MAP4K4, EIF2AK3, MAN2A1,
HNRNPU, LNPK, ARHGEF3, ARHGAP39, CEP170, ABHD5, H1-2, WBP1L, TYMSOS, KRT75, CCDC71L, TRIB3, MYO1D, SERPINB6, RBP4, SHISA8, CSNK2A1, TTC19, TOPBP1, ZNF678, KIF4B, AP3D1, ATP6V0A1, NF1, ZNF7,
DEPDC5, TPP2, FGFRL1, PPHLN1, GEMIN4, GOLGA1, ASB3, TTC14, AKAP9, RRBP1, ABCA3, TCHH, CEP295

Gene set: EPLC-272H
disease: carcinoma, epidermoid (Cell Line Ontology, CLO_0002942)
